# positive regulation of flagellated sperm motility

Organism: Homo sapiens
Source: Harmonizome dataset GO Biological Process Annotations 2023
Set type: biological process
Association: gene-biological process associations from curated gene annotations
Measurement: association by literature curation

Any process that activates or increases the frequency, rate or extent of sperm motility. (Gene Ontology, GO_1902093)

Genes (7):
TACR1, RNASE10, TACR2, PGAM4, TACR3, TAC4, CFAP69

Link: http://amigo.geneontology.org/amigo/term/GO_1902093
